Organism: Mus musculus
Source: Alliance of Genome Resources curated wild-type expression
Aspect: anatomical structure

Genes expressed here (4):
- Tmem14c (transmembrane protein 14C): (TS23, RNA in situ) PMID:21267068
- Pygm (muscle glycogen phosphorylase): (TS23, RNA in situ) PMID:21267068
- Ribc2 (RIB43A domain with coiled-coils 2): (TS23, RNA in situ) PMID:21267068
- Chrng (cholinergic receptor, nicotinic, gamma polypeptide): (TS23, RNA in situ) PMID:21267068

Structure: ilio-psoas
Identifier: EMAPA:18520
Parent terms: is a axial muscle
